Set: phospholipid transport (GO:0015914)
Species: Caenorhabditis elegans
Database: WormEnrichr library GO Biological Process 2018
Set type: genes annotated to a Gene Ontology biological process

Genes (14):
- strt-7 (Phosphatidylcholine transfer protein)
- prel-3 (PRELI/MSF1 domain-containing protein)
- tat-4 (Phospholipid-transporting ATPase)
- prel-1 (PRELI/MSF1 domain-containing protein)
- strt-10 (START domain-containing protein 10)
- ttr-52 (Transthyretin-like protein 52)
- num-1 (Numb-related protein 1;PID domain-containing protein)
- tat-1 (Phospholipid-transporting ATPase tat-1)
- obr-3 (PH domain-containing protein)
- tat-2 (Phospholipid-transporting ATPase)
- tat-6 (Phospholipid-transporting ATPase)
- tat-3 (Phospholipid-transporting ATPase)
- ced-7 (ABC transporter ced-7;ABC transporter domain-containing protein)
- tat-5 (Phospholipid-transporting ATPase;putative phospholipid-transporting ATPase tat-5)
